High-Grade Prostatic Intraepithelial Neoplasia
Homo sapiens, Enrichr library DisGeNET

Set type: genes associated with a disease
Resource: https://www.disgenet.org

Genes (76):
ABCB1, AGR2, AMACR, ANXA1, APC, APOD, APRT, AURKA, BCL2, BRCA2, CAV1, CD44, CDKN3, CFLAR, CHEK1, CREB3L4, CTSH, CYP7B1, DCN, DUSP1, EAF2, EDNRB, EGFR, EPOR, ERBB2,
ERG, FAS, FASN, FGF13, GDF15, GSTA1, GSTP1, HPGDS, IGFBP3, IGFBP7, KLK3, LMNA, LONP1, MARK2, MET, MIB1, MKI67, MMP26, MUTYH, MYC, NFATC1, NFKB1, PCA3, PIK3CA, PIK3CB,
PIK3CD, PIK3CG, PIM1, PSCA, PTEN, PTGS2, PTOV1, PYCARD, RBP1, RICTOR, RMC1, RXRA, SENP1, SFRP2, SIRT1, SKP2, SLC2A5, SPINK1, SPOP, SPP1, STS, TBC1D9, TFAP2A, TIMP4, TMPRSS2,
TP53
